# Niacin

Organism: Homo sapiens
Source: Harmonizome dataset DrugBank Drug Targets
Set type: drug
Association: protein-drug associations by manual literature curation
Measurement: association by literature curation

Genes (9):
SLC22A5, HCAR2, SLCO2B1, HCAR3, SLC5A8, QPRT, SLC16A1, NNMT, SLC16A3

Link: http://www.drugbank.ca/drugs/DB00627
